# PMC5854649 F1

Organism: Homo sapiens
Source: Enrichr library PFOCR Pathways 2023
Set type: genes read from a pathway figure of a published paper
Resource: https://pfocr.wikipathways.org/

Genes (13):
BTK CD14 ECSIT IRAK1 IRAK2 IRAK4 MAL MYD88 TAB1 TAB2 TLR4 TOLLIP TRAF6

Study: PMC5854649
